Gene set: cxcl5
Organism: Homo sapiens
Source: Harmonizome dataset GeneRIF Biological Term Annotations
Set type: biological term
Association: gene-biological term associations from literature-supported statements describing functions of genes
Measurement: association by literature curation
chemokine (C-X-C motif) ligand 5. This gene encodes a protein that is a member of the CXC subfamily of chemokines. Chemokines, which recruit and activate leukocytes, are classified by function (inflammatory or homeostatic) or by structure. This protein is proposed to bind the G-protein coupled receptor chemokine (C-X-C motif) receptor 2 to recruit neutrophils, to promote angiogenesis and to remodel connective tissues. This protein is thought to play a role in cancer cell proliferation, migration, and invasion. [provided by RefSeq, May 2013] (NCBI Entrez Gene Database, 6374)

Genes (19):
- FOXM1 (forkhead box M1)
- GUCY1B1 (guanylate cyclase 1 soluble subunit beta 1)
- F2R (coagulation factor II thrombin receptor)
- TGFB1 (transforming growth factor beta 1)
- VEGFA (vascular endothelial growth factor A)
- PADI4 (peptidyl arginine deiminase 4)
- IL17F (interleukin 17F)
- CXCL5 (C-X-C motif chemokine ligand 5)
- CCL2 (C-C motif chemokine ligand 2)
- CXCL1 (C-X-C motif chemokine ligand 1)
- TIMP1 (TIMP metallopeptidase inhibitor 1)
- CCL5 (C-C motif chemokine ligand 5)
- EPS8 (EGFR pathway substrate 8, signaling adaptor)
- FLI1 (Fli-1 proto-oncogene, ETS transcription factor)
- TNFSF11 (TNF superfamily member 11)
- CXCR2 (C-X-C motif chemokine receptor 2)
- KLF4 (KLF transcription factor 4)
- IL17A (interleukin 17A)
- BDKRB1 (bradykinin receptor B1)
